# decreased chemical nociceptive threshold

Organism: Mus musculus (genes given as human orthologs)
Source: Harmonizome dataset MPO Gene-Phenotype Associations
Set type: phenotype
Association: gene-phenotype associations from phenotyping studies of knockout mice
Measurement: association by various assays depending on phenotype

a lower than average concentration at which chemically induced pain sensation is first detectable (Mammalian Phenotype Ontology, MP_0008532)

Genes (8):
ASIC3, ESR2, GRIA1, GRIA2, GRIN2A, KCNA1, PITX3, SLC12A6

Link: http://www.informatics.jax.org/searches/Phat.cgi?id=MP:0008532
